# positive regulation of type IV hypersensitivity

Organism: Mus musculus
Source: Gene Ontology annotations
Aspect: biological process
Evidence codes: IDA direct assay

Any process that activates or increases the frequency, rate or extent of type IV hypersensitivity, a type of inflammatory response.

Genes annotated directly (1):
- Zp3 (zona pellucida glycoprotein 3): involved in, IDA PMID:15579591

Identifier: GO:0001809
Synonyms: up regulation of type IV hypersensitivity; up-regulation of type IV hypersensitivity; upregulation of type IV hypersensitivity
Parent terms: is a regulation of type IV hypersensitivity; is a positive regulation of T cell mediated immunity; is a positive regulation of hypersensitivity
Regulates: positively regulates type IV hypersensitivity
